PMC5396097 F1
Homo sapiens, Enrichr library PFOCR Pathways 2023

Study: PMC5396097
Set type: genes read from a pathway figure of a published paper
Resource: https://pfocr.wikipathways.org/

Genes (10):
- SH3GLB1 (SH3 domain containing GRB2 like, endophilin B1)
- IGF1 (insulin like growth factor 1)
- MTOR (mechanistic target of rapamycin kinase)
- ATG13 (autophagy related 13)
- PIK3R4 (phosphoinositide-3-kinase regulatory subunit 4)
- ATG14 (autophagy related 14)
- BECN1 (beclin 1)
- AMBRA1 (autophagy and beclin 1 regulator 1)
- UVRAG (UV radiation resistance associated)
- ULK1 (unc-51 like autophagy activating kinase 1)
